UGUCCUU
Mus musculus, miEAA, miRBase Seed family mature

microRNAs (2):
- mmu-miR-6899-3p
- mmu-miR-7238-3p
